# MP_ABNORMAL_PAIRED_PULSE_RATIO

Organism: Mus musculus
Source: MSigDB 2026.2.Mm, Mammalian Phenotype Ontology

any anomaly in the response of central synapses when activated twice in rapid succession as expressed by the ratio of the amplitude of the second response to the first response

Members (9):
- Btbd9 (BTB domain containing 9)
- Kcna1 (potassium voltage-gated channel, shaker-related subfamily, member 1)
- Lnx1 (ligand of numb-protein X 1)
- Rimbp2 (RIMS binding protein 2)
- Ryr2 (ryanodine receptor 2, cardiac)
- Scn1a (sodium channel, voltage-gated, type I, alpha)
- Shank3 (SH3 and multiple ankyrin repeat domains 3)
- Trap1 (TNF receptor-associated protein 1)
- Ythdf1 (YTH N6-methyladenosine RNA binding protein 1)

Exact source: MP:0014252
